positive regulation of receptor recycling
Xenopus tropicalis, Gene Ontology annotations

Any process that activates or increases the frequency, rate or extent of receptor recycling.

Identifier: GO:0001921
Synonyms: up regulation of receptor recycling; up-regulation of receptor recycling; upregulation of receptor recycling
Parent terms: is a regulation of receptor recycling; is a positive regulation of macromolecule metabolic process; is a positive regulation of signaling
Regulates: positively regulates receptor recycling
Aspect: biological process
Evidence codes: ISS sequence or structural similarity

Genes annotated directly (1):
- popdc1 (popeye domain cAMP effector 1): acts upstream of or within, ISS
